Organism: Canis lupus familiaris
Source: Gene Ontology annotations
Aspect: biological process
Evidence codes: IBA biological aspect of ancestor; IEA electronic annotation

Genes annotated directly (2):
- CBS (cystathionine beta-synthase): involved in, IEA; IBA
- CTH (cystathionine gamma-lyase): involved in, IBA; IEA

GO term: L-cysteine biosynthetic process
The chemical reactions and pathways resulting in the formation of L-cysteine, 2-amino-3-mercaptopropanoic acid.
Identifier: GO:0019344
Synonyms: cysteine anabolism; cysteine biosynthesis; cysteine formation; cysteine synthesis
Parent terms: is a sulfur amino acid biosynthetic process; is a serine family amino acid biosynthetic process; is a proteinogenic amino acid biosynthetic process
